regulation of peptide hormone secretion
Sus scrofa, Gene Ontology annotations

Any process that modulates the rate, frequency, or extent of the regulated release of a peptide hormone from secretory granules.

Identifier: GO:0090276
Parent terms: is a regulation of peptide secretion; is a regulation of hormone secretion
Regulates: regulates peptide hormone secretion
Child terms with annotated genes: regulation of corticotropin-releasing hormone secretion (2); regulation of insulin secretion (73); regulation of corticotropin secretion (5); regulation of growth hormone secretion (5); regulation of glucagon secretion (4); regulation of somatostatin secretion (2); positive regulation of peptide hormone secretion (47); negative regulation of peptide hormone secretion (20)
Aspect: biological process
Evidence codes: IMP mutant phenotype

Genes annotated directly (1):
- TP53 (tumor protein p53): involved in, IMP (has output oxytocin; occurs in granulosa cell) PMID:18703674

Further genes annotated to more specific terms (91):
AACS, ABCA12, ABCC8, ADCY5, ADCY8, ADCYAP1, ADRA2A, ALDOA, ALOX5, ARRB1, BAIAP3, BLK, BRSK2, C2CD2L, CACNA2D1, CACNG4, CAPN10, CCL5, CCN3, CELA2, CHD7, CHGA, CRH, CRHBP, CRHR1,
DOC2B, EFNA5, F1RTW1, FGG, FOXO1, G6PC2, GAL, GCG, GHRL, GIP, GPER1, GRP, HADH, HFE, HNF4A, HTR2C, IFNG, IL6, INHBB, IRS1, IRS2, ISL1, KCNB1, KCNJ11, LEP,
LRRC8A, MCU, MLXIPL, MTNR1B, NEUROD1, NNAT, NOS2, NPY, NR1D1, NR1H4, PASK, PDX1, PIM3, PLA2G6, PPP3CB, RBP4, RFX3, RFX6, RPH3AL, SIRT4, SLC2A2, SLC8B1, SLC9B2, SOX4, SRI,
SRRM3, SSTR2, SSTR3, SSTR5, STX4, STXBP4, SYT7, TCF7L2, TFAP2B, TFR2, TM7SF3, TNF, TNFSF11, TRPM5, UCN, ZBED6
